GO term: fucokinase activity
Species: Caenorhabditis elegans
Database: Gene Ontology annotations
Description: Catalysis of the reaction: L-fucose + ATP = beta-L-fucose 1-phosphate + ADP + 2 H+.
Identifier: GO:0050201
Parent terms: is a kinase activity; is a phosphotransferase activity, alcohol group as acceptor
Aspect: molecular function
Evidence codes: IBA biological aspect of ancestor

Genes annotated directly (1):
- C26D10.4 (GHMP kinase N-terminal domain-containing protein): enables, IBA
